Organism: Bos taurus
Source: Gene Ontology annotations
Aspect: biological process
Evidence codes: IEA electronic annotation

Genes annotated directly (1):
- NOP53 (NOP53 ribosome biogenesis factor): involved in, IEA

Further genes annotated to more specific terms (13):
- ANKRD17 (ankyrin repeat domain 17)
- C1QBP (complement C1q binding protein)
- DHX58 (DExH-box helicase 58)
- GPATCH3 (G-patch domain containing 3)
- NLRX1 (NLR family member X1)
- NPLOC4 (NPL4 homolog, ubiquitin recognition factor)
- PUM1 (pumilio RNA binding family member 1)
- PUM2 (pumilio RNA binding family member 2)
- RNF125 (ring finger protein 125)
- SEC14L1 (SEC14 like lipid binding 1)
- TRIM15 (tripartite motif containing 15)
- UFD1 (ubiquitin recognition factor in ER associated degradation 1)
- ZC3HAV1 (zinc finger CCCH-type containing, antiviral 1)

GO term: regulation of RIG-I signaling pathway
Any process that modulates the frequency, rate or extent of the RIG-I signaling pathway.
Identifier: GO:0039535
Synonyms: regulation of DDX58 signaling pathway; regulation of retinoic acid inducible gene I signaling pathway; regulation of RIG-I signalling pathway
Parent terms: is a regulation of cytoplasmic pattern recognition receptor signaling pathway
Regulates: regulates RIG-I signaling pathway
Child terms with annotated genes: negative regulation of RIG-I signaling pathway (8); positive regulation of RIG-I signaling pathway (6)
